Gene group: Protein kinase A family (PRKAC)
Species: Homo sapiens
Database: HGNC gene groups
Description: Protein kinase A (PKA) is composed of two regulatory (R) subunits forming a dimer, and two catalytic (C) subunits bound to the R subunits. Five different established or putative C subunit encoding genes have been identified in the human genome; PRKACA, PRKACB, PRKX, PRKY, and PRKACG. The PKA C subunit encoded by PRKACA was the first PK for which the 3D structure was solved and it has been extensively studied. Several structure-function-relationships encoded by PRKACA have proved to be conserved features of protein kinases (PKs) in general. The conserved catalytic core consists of an N-terminal lobe, called the small lobe or N-lobe, comprising mainly β-strands and a single α-helix. Located C-terminally is the large lobe or C-lobe, consisting mostly of α-helices. Between the small and large lobes is the active site cleft which binds an ATP molecule and two divalent cations. These cations are essential in the process of transferring the γ-phosphate of ATP to Ser or Thr residues on PKA substrates. The N- and C-terminal parts of PKs outside of the conserved catalytic core are termed the N- and C-tail, respectively. In the AGC subfamily of PKs, which includes PKA, the C-tail shares conserved features important for AGC kinase functioning, including a docking site for the AGC kinase activator PDK1. In contrast, the N-tail is highly variable even among the different PKA C subunits. References: PMID:28742821, PMID:9598317.
Identifier: HGNC group 3509
Parent terms: subgroup of AGC family kinases

Members (5):
- PRKACA (protein kinase cAMP-activated catalytic subunit alpha)
- PRKACB (protein kinase cAMP-activated catalytic subunit beta)
- PRKACG (protein kinase cAMP-activated catalytic subunit gamma)
- PRKX (protein kinase cAMP-dependent X-linked catalytic subunit)
- PRKY (protein kinase Y-linked (pseudogene))
